microRNA set: PCBD2
Species: Homo sapiens
Database: miEAA, miRTarBase mature

microRNAs (60):
- hsa-miR-214-3p
- hsa-miR-1273c
- hsa-miR-519d-5p
- hsa-miR-383-3p
- hsa-miR-378a-5p
- hsa-miR-6165
- hsa-miR-1306-3p
- hsa-miR-214-5p
- hsa-miR-4435
- hsa-miR-4709-5p
- hsa-miR-4280
- hsa-miR-588
- hsa-miR-92b-3p
- hsa-miR-922
- hsa-miR-508-5p
- hsa-miR-6848-3p
- hsa-miR-6790-3p
- hsa-miR-6821-3p
- hsa-miR-3663-5p
- hsa-miR-3617-3p
- hsa-miR-6729-5p
- hsa-miR-661
- hsa-miR-4282
- hsa-miR-6514-3p
- hsa-miR-3619-5p
- hsa-miR-7977
- hsa-miR-34a-3p
- hsa-miR-6512-3p
- hsa-miR-939-3p
- hsa-miR-548s
- hsa-miR-25-3p
- hsa-miR-363-3p
- hsa-miR-4503
- hsa-miR-4701-5p
- hsa-miR-6720-5p
- hsa-miR-3187-3p
- hsa-miR-4755-3p
- hsa-miR-761
- hsa-miR-7703
- hsa-miR-6131
- hsa-miR-6788-3p
- hsa-miR-4649-5p
- hsa-miR-766-3p
- hsa-miR-32-5p
- hsa-miR-6513-3p
- hsa-miR-4486
- hsa-miR-6843-3p
- hsa-miR-5695
- hsa-miR-515-5p
- hsa-miR-3663-3p
- hsa-miR-873-5p
- hsa-miR-4291
- hsa-miR-6811-3p
- hsa-miR-92a-3p
- hsa-miR-335-5p
- hsa-miR-4325
- hsa-miR-519e-5p
- hsa-miR-6847-3p
- hsa-miR-367-3p
- hsa-miR-196a-3p
